metallothionein
Homo sapiens, Harmonizome dataset GeneRIF Biological Term Annotations

Set type: biological term
Association: gene-biological term associations from literature-supported statements describing functions of genes
Measurement: association by literature curation

Genes (36):
- E2F1 (E2F transcription factor 1)
- GFAP (glial fibrillary acidic protein)
- TP53 (tumor protein p53)
- FABP4 (fatty acid binding protein 4)
- MT2A (metallothionein 2A)
- MT1A (metallothionein 1A)
- DNMT1 (DNA methyltransferase 1)
- HSPA4 (heat shock protein family A (Hsp70) member 4)
- SPINK7 (serine peptidase inhibitor Kazal type 7)
- MT1G (metallothionein 1G)
- YWHAB (tyrosine 3-monooxygenase/tryptophan 5-monooxygenase activation protein beta)
- PPARD (peroxisome proliferator activated receptor delta)
- MTF1 (metal regulatory transcription factor 1)
- ABCB1 (ATP binding cassette subfamily B member 1)
- MT1E (metallothionein 1E)
- SLC39A1 (solute carrier family 39 member 1)
- GABPA (GA binding protein transcription factor subunit alpha)
- MT1F (metallothionein 1F)
- NRXN3 (neurexin 3)
- KRT7 (keratin 7)
- MCM2 (minichromosome maintenance complex component 2)
- IL6 (interleukin 6)
- PPARGC1A (PPARG coactivator 1 alpha)
- SLC39A3 (solute carrier family 39 member 3)
- HSF1 (heat shock transcription factor 1)
- MT1M (metallothionein 1M)
- MKI67 (marker of proliferation Ki-67)
- PLIN2 (perilipin 2)
- SLC30A1 (solute carrier family 30 member 1)
- NNMT (nicotinamide N-methyltransferase)
- CCR10 (C-C motif chemokine receptor 10)
- PRKD1 (protein kinase D1)
- CCR7 (C-C motif chemokine receptor 7)
- GDF15 (growth differentiation factor 15)
- MT3 (metallothionein 3)
- SNX12 (sorting nexin 12)
